Cell line expression cluster 31: Non-specific - Antiviral immune response
Homo sapiens, Human Protein Atlas

Genes (108):
- LVRN (laeverin)
- PARP12 (poly(ADP-ribose) polymerase family member 12)
- IFITM1 (interferon induced transmembrane protein 1)
- PLSCR1 (phospholipid scramblase 1)
- PRM3 (protamine 3)
- IFIT5 (interferon induced protein with tetratricopeptide repeats 5)
- PARP10 (poly(ADP-ribose) polymerase family member 10)
- HERC6 (HECT and RLD domain containing E3 ubiquitin protein ligase family member 6)
- LY6E (lymphocyte antigen 6 family member E)
- IFI27 (interferon alpha inducible protein 27)
- IRF1 (interferon regulatory factor 1)
- ERAP1 (endoplasmic reticulum aminopeptidase 1)
- APOL3 (apolipoprotein L3)
- ZNFX1 (zinc finger NFX1-type containing 1)
- IFI44L (interferon induced protein 44 like)
- IFNB1 (interferon beta 1)
- IFI35 (interferon induced protein 35)
- TAP2 (transporter 2, ATP binding cassette subfamily B member)
- FBXO39 (F-box protein 39)
- LAP3 (leucine aminopeptidase 3)
- TRAFD1 (TRAF-type zinc finger domain containing 1)
- BTN3A3 (butyrophilin subfamily 3 member A3)
- DHX58 (DExH-box helicase 58)
- OASL (2'-5'-oligoadenylate synthetase like)
- NLRC5 (NLR family CARD domain containing 5)
- IDO1 (indoleamine 2,3-dioxygenase 1)
- HLA-A (major histocompatibility complex, class I, A)
- CMPK2 (cytidine/uridine monophosphate kinase 2)
- IFI44 (interferon induced protein 44)
- OAS3 (2'-5'-oligoadenylate synthetase 3)
- IFITM3 (interferon induced transmembrane protein 3)
- PSME2 (proteasome activator subunit 2)
- IFNK (interferon kappa)
- NMI (N-myc and STAT interactor)
- DTX3L (deltex E3 ubiquitin ligase 3L)
- RTP4 (receptor transporter protein 4)
- PLA2G4C (phospholipase A2 group IVC)
- IFI6 (interferon alpha inducible protein 6)
- PSMB8 (proteasome 20S subunit beta 8)
- MX2 (MX dynamin like GTPase 2)
- BTN3A2 (butyrophilin subfamily 3 member A2)
- HTR3D (5-hydroxytryptamine receptor 3D)
- HERC5 (HECT and RLD domain containing E3 ubiquitin protein ligase 5)
- GBP1 (guanylate binding protein 1)
- EPSTI1 (epithelial stromal interaction 1)
- GBP4 (guanylate binding protein 4)
- EIF2AK2 (eukaryotic translation initiation factor 2 alpha kinase 2)
- ISG15 (ISG15 ubiquitin like modifier)
- TRIM25 (tripartite motif containing 25)
- TRIM5 (tripartite motif containing 5)
- SHFL (shiftless antiviral inhibitor of ribosomal frameshifting)
- MX1 (MX dynamin like GTPase 1)
- TAPBPL (TAP binding protein like)
- IFIT1 (interferon induced protein with tetratricopeptide repeats 1)
- HFE (homeostatic iron regulator)
- ETV7 (ETS variant transcription factor 7)
- APOL6 (apolipoprotein L6)
- TDRD7 (tudor domain containing 7)
- IFIH1 (interferon induced with helicase C domain 1)
- XAF1 (XIAP associated factor 1)
- IRF9 (interferon regulatory factor 9)
- B2M (beta-2-microglobulin)
- HLA-F (major histocompatibility complex, class I, F)
- SP140L (SP140 like nuclear body protein)
- TAP1 (transporter 1, ATP binding cassette subfamily B member)
- TRIM21 (tripartite motif containing 21)
- ENSG00000283782
- MYD88 (MYD88 innate immune signal transduction adaptor)
- SP100 (SP100 nuclear body protein)
- RSAD2 (radical S-adenosyl methionine domain containing 2)
- IFNL3 (interferon lambda 3)
- IL15RA (interleukin 15 receptor subunit alpha)
- RBM43 (RNA binding motif protein 43)
- OAS1 (2'-5'-oligoadenylate synthetase 1)
- MOV10 (Mov10 RNA helicase)
- SP110 (SP110 nuclear body protein)
- SAMD9 (sterile alpha motif domain containing 9)
- TRIM14 (tripartite motif containing 14)
- USP18 (ubiquitin specific peptidase 18)
- PSMB9 (proteasome 20S subunit beta 9)
- BTN3A1 (butyrophilin subfamily 3 member A1)
- UBE2L6 (ubiquitin conjugating enzyme E2 L6)
- NCOA7 (nuclear receptor coactivator 7)
- HELZ2 (helicase with zinc finger 2)
- DDX60 (DExD/H-box helicase 60)
- PARP9 (poly(ADP-ribose) polymerase family member 9)
- TGIF2LY (TGFB induced factor homeobox 2 like Y-linked)
- LGALS3BP (galectin 3 binding protein)
- UBA7 (ubiquitin like modifier activating enzyme 7)
- IFIT2 (interferon induced protein with tetratricopeptide repeats 2)
- SAMD9L (sterile alpha motif domain containing 9 like)
- ZMYND15 (zinc finger MYND-type containing 15)
- IFIT3 (interferon induced protein with tetratricopeptide repeats 3)
- DDX60L (DExD/H-box 60 like)
- OAS2 (2'-5'-oligoadenylate synthetase 2)
- ZC3HAV1 (zinc finger CCCH-type containing, antiviral 1)
- PARP14 (poly(ADP-ribose) polymerase family member 14)
- GBP3 (guanylate binding protein 3)
- STAT2 (signal transducer and activator of transcription 2)
- BST2 (bone marrow stromal cell antigen 2)
- PML (PML nuclear body scaffold)
- PSME1 (proteasome activator subunit 1)
- CASP7 (caspase 7)
- RIGI (RNA sensor RIG-I)
- TAPBP (TAP binding protein)
- SLC25A28 (solute carrier family 25 member 28)
- CASP1 (caspase 1)
- NT5C3A (5'-nucleotidase, cytosolic IIIA)
